microRNA set: AGCUAAC
Species: Mus musculus
Database: miEAA, miRBase Seed family mature

microRNAs (1):
mmu-miR-449a-3p
